Gene list: ILS1
Species: Saccharomyces cerevisiae
Database: YeastEnrichr library PPI Hubs BioGRID 2018
Set type: interaction partners of the named gene

Genes (54):
EMP47, SSZ1, PRP6, PMP1, HOC1, PAT1, VAM6, RVB1, ESP1, SMT3, SSB2, MYO1, HOG1, RPN10, SSB1, UBC, DHH1, RPC40, UBP14, TMA46, RPT5, BFR1, CMD1, FRS1, GET3,
SBP1, DIA2, TOM1, THS1, RPS19A, SEC26, VAS1, RVB2, MAE1, PML1, RPN1, MMS22, ECM29, GIS2, SUI1, CMR1, ARC1, RPB2, TFC1, ZUO1, RPN11, DED81, PTA1, PUF3, RPB3,
RPN12, TRP2, SKP1, YEF3
